Organism: Homo sapiens
Source: TFLink, small- and large-scale evidence

Targets (2):
- TP63 (tumor protein p63)
- UPF3B (UPF3B regulator of nonsense mediated mRNA decay)

Transcription factor: SATB2 (SATB homeobox 2)
